Tricarboxylic acid cycle enzyme complex
Homo sapiens, Enrichr library Jensen COMPARTMENTS

Set type: proteins located in a subcellular compartment
Resource: http://compartments.jensenlab.org/

Genes (11):
KGD4, SUCLG2, DLST, OGDHL, OGDH, BCKDK, FH, DLD, DBT, DHTKD1, BCKDHA
